Organism: Schizosaccharomyces pombe
Source: Gene Ontology annotations
Aspect: molecular function
Evidence codes: IBA biological aspect of ancestor; IDA direct assay; IEA electronic annotation; ISS sequence or structural similarity; NAS non-traceable author statement

Genes annotated directly (21):
- cdc123 (translation initiation factor eIF2 assembly protein): enables, IDA PMID:26211610; IDA PMID:35796993; IDA PMID:37507029
- elf1 (AAA family ATPase Elf1): enables, IDA PMID:12110682; IEA; IBA
- orc1 (origin recognition complex subunit Orc1): enables, IEA; ISS
- asp1 (inositol hexakisphosphate kinase/inositol pyrophosphate synthase): enables, ISS
- sry1 (serine racemase Sry1): enables, IDA PMID:19640845; IBA
- rad51 (RecA family recombinase RAD51): enables, IDA PMID:15899844; IEA
- erg12 (mevalonate kinase Erg12): enables, IEA; ISS
- dmc1 (RecA family recombinase DMC1): enables, IDA PMID:15899844; IEA
- cca2 (ATP/CTP tRNA nucleotidyltransferase): enables, IDA PMID:30528393
- orc5 (origin recognition complex subunit Orc5): enables, ISS
- arp3 (ARP2/3 actin-organizing complex actin-related protein subunit Arp3): enables, IDA PMID:10588653; IEA
- hsp90 (Hsp90 chaperone): enables, IDA PMID:23664927; IEA; IBA
- uba1 (ubiquitin-activating enzyme E1): enables, IDA PMID:23416107
- arp2 (ARP2/3 actin-organizing complex actin-related protein subunit Arp2): enables, IDA PMID:10588653; IEA
- cki1 (serine/threonine protein kinase (CK1 family) Cki1): enables, IDA PMID:10749871; IDA PMID:8692811; IEA
- hsk1 (Dbf4(Dfp1)-dependent protein kinase Hsk1): enables, IDA PMID:10411894; IEA
- pgk1 (phosphoglycerate kinase Pgk1): enables, IBA
- cdk9 (P-TEFb-associated cyclin-dependent protein kinase Cdk9): enables, IDA PMID:12475973; IEA
- dcp2 (mRNA-decapping complex catalytic subunit Dcp2): enables, IDA PMID:18280239; IDA PMID:22323607
- cbs2 (protein kinase activator): enables, IDA PMID:17289942; IDA PMID:17937917
- gsa1 (glutathione synthetase large and small subunit Gsa1): enables, IEA; ISS

Genes annotated directly: enables, IEA (395):
abc1, abc2, abc3, abc4, abo1, abo2, ade1, ade6, ade9, adk1, adl1, afg1, ala1, arg12, arg4, ark1, aro1, atg1, atm1, atp2, bcs1, bfr1, bip1, brr2, bub1,
bud32, byr1, byr2, cab5, caf16, ccc2, cct1, cct2, cct3, cct4, cct5, cct6, cct7, cct8, cdc17, cdc18, cdc2, cdc28, cdc48, cdc7, cdk11, cdr1, cdr2, cds1, ceg1,
cek1, chk1, chl1, cka1, cki2, cki3, ckk2, cmk1, cmk2, csk1, cta3, cta4, cta5, ctf18, cut14, cut3, cut6, cut7, dak1, dak2, dar2, dbp10, dbp2, dbp3, dbp5,
dbp6, dbp7, dbp8, dbp9, dcr1, ddx27, dhc1, dhx29, dhx37, dia4, dnf1, dnf2, drs1, dsk1, elg1, fab1, fal1, fbh1, fft1, fft2, fft3, fin1, fml1, fml2, fol3,
fpb26, frs1, frs2, gad8, gal1, gcn2, get3, gih35, grs1, gsk3, gsk31, gua2, gus1, hal4, has1, hca4, hhp1, hhp2, hmt1, hri1, hri2, hrk1, hrp1, hrp3, hrq1,
hrs1, hsp10, hsp104, hsp78, hxk1, hxk2, ino80, ipk1, irc20, irc3, ire1, irs1, ism1, kin1, klp2, klp3, klp5, klp6, klp8, klp9, knk1, krs1, ksg1, ksp1, lkh1,
lon1, lrs1, lsc2, lsh1, lsk1, mak2, mak3, mak5, mam1, mas5, mcm2, mcm3, mcm4, mcm5, mcm6, mcm7, mcp60, mcs6, mde3, mdj1, mdl1, mdn1, mek1, met14, met7,
mgs1, mik1, mit1, mkh1, mlh1, mot1, mph1, mrh5, mrs1, mse1, msf1, msh1, msh2, msh3, msh6, msk1, msm1, mss116, msw1, mtl1, mtr4, mug27, mug58, myo1, myo2,
myo51, myo52, myp2, nak1, nat10, nbp35, neo1, nnk1, nrs1, oca2, orb6, pat1, pck1, pck2, pdk1, pdr1, pef1, pek1, pex1, pex6, pfh1, pfk1, pit1, pka1, pkl1,
plo1, pma1, pma2, pmc1, pmd1, pmk1, pmr1, pms1, pom1, pom2, ppk1, ppk11, ppk13, ppk14, ppk15, ppk16, ppk18, ppk22, ppk24, ppk25, ppk26, ppk27, ppk29, ppk3, ppk30,
ppk31, ppk32, ppk33, ppk38, ppk6, ppk8, ppk9, prh1, pro2, prp11, prp16, prp22, prp28, prp4, prp43, prs1, psk1, psm1, psm3, pss1, ptk1, ptr8, pyr1, qns1, qrs1,
rad15, rad54, rad55, rad57, rad8, rar1, rbk1, rdh54, rec12, rfc1, rfc2, rfc3, rfc4, rhp16, rhp1602, rhp26, rio1, rio2, rix7, rok1, rpm2, rpt1, rpt2, rpt3, rpt4,
rpt5, rpt6, rqh1, rqt2, rrp1, rrp2, rrp3, rvb1, rvb2, sam1, sck1, sck2, sec18, shk1, shk2, sid1, sid2, ski2, sks2, slm5, snf21, snf22, spb4, spg4, spk1,
spo4, SPOM_SPAC144.17C, SPOM_SPAC222.13C, SPOM_SPAC22H10.05C, SPOM_SPAC24C9.09, SPOM_SPAC27E2.03C, SPOM_SPAC29E6.06C, SPOM_SPAC323.04, SPOM_SPAC4F10.16C, SPOM_SPAC4G8.09, SPOM_SPAC694.02, SPOM_SPAC806.02C, SPOM_SPACUNK4.13C, SPOM_SPAPB17E12.14C, SPOM_SPBC24C6.03, SPOM_SPBC56F2.07C, SPOM_SPBC887.12, SPOM_SPCC1672.11C, SPOM_SPCC576.06C, srb10, srk1, srs1, srs2, ssa1, ssa2,
ssc1, ssp1, ssp2, ssz1, ste13, sty1, sum3, swr1, tad2, tea2, tea5, thf1, thi4, thr1, tif1, til1, tlh1, tlh2, tmp1, tnr3, top2, trl1, trs1, uap56, ucp12,
upf1, ura1, ura6, urk1, vma1, vma2, vps15, vps4, vrs1, vrs2, wee1, win1, wis1, wis4, wrs1, yfh7, yme1, yrs1, yta12, yta4

Genes annotated directly: enables, IEA; IBA (9):
- atp1 (F1F0 ATP synthase subunit alpha)
- cdc22 (ribonucleoside reductase large subunit Cdc22)
- fap7 (nucleoside-triphosphatase)
- gcn20 (AAA family ATPase Gcn20)
- lig4 (DNA repair ligase Lig4)
- rli1 (Fe-sulfur ATPase Rli1)
- SPOM_SPBC16H5.08C (ATP-binding cassette sub-family F protein)
- SPOM_SPCC825.01 (ATP-binding cassette protein)
- tef3 (translation elongation factor eEF3)

Complexes and other annotated entities (11):
- Actin-related protein 2/3 complex: enables, IDA PMID:16087707
- AMPK complex: enables, IDA PMID:25639242
- Cleavage and polyadenylation specificity factor complex: enables, NAS PMID:33711009
- DBF4-dependent hsk1 kinase complex: enables, IDA PMID:10409743
- DNA replication factor C complex, elg1 variant: enables, NAS PMID:16040599
- DNA replication factor C complex, rad17 variant: enables, NAS PMID:20505337
- DNA replication factor C complex, RFC1 variant: enables, NAS PMID:15952889
- Nuclear origin recognition complex: enables, NAS PMID:11850415
- spo4-spo6 meiosis-specific protein kinase complex: enables, IDA PMID:11739743
- Swr1 chromatin remodelling complex: enables, NAS PMID:19915592
- TORC1 serine/threonine protein kinase complex: enables, NAS PMID:18076573

GO term: ATP binding
Binding to ATP, adenosine 5'-triphosphate, a universally important coenzyme and enzyme regulator.
Identifier: GO:0005524
Synonyms: Mg-ATP binding; MgATP binding
Parent terms: is a adenyl ribonucleotide binding; is a purine ribonucleoside triphosphate binding; is a anion binding
